# spindle assembly involved in female meiosis

Organism: Mus musculus
Source: Gene Ontology annotations
Aspect: biological process
Evidence codes: IDA direct assay; IEA electronic annotation; IMP mutant phenotype; ISO sequence orthology

The aggregation, arrangement and bonding together of a set of components to form the spindle during a meiotic cell cycle in females. An example of this is found in Drosophila melanogaster.

Genes annotated directly (8):
- Dcaf13 (DDB1 and CUL4 associated factor 13): acts upstream of or within, ISO | involved in, IEA; ISO
- Ddb1 (damage specific DNA binding protein 1): acts upstream of or within, ISO | involved in, IEA; ISO
- Pten (phosphatase and tensin homolog): involved in, ISO
- Septin1 (septin 1): acts upstream of or within, IMP (occurs in oocyte) PMID:21932310
- Ska1 (spindle and kinetochore associated complex subunit 1): involved in, IMP PMID:22336914
- Ska2 (spindle and kinetochore associated complex subunit 2): involved in, IMP PMID:22336914
- Ska3 (spindle and kinetochore associated complex subunit 3): involved in, IMP PMID:22336914
- Wapl (WAPL cohesin release factor): acts upstream of or within, IDA PMID:32284991; IMP PMID:32284991

Further genes annotated to more specific terms (5):
- Aurka (aurora kinase A)
- Ccnb2 (cyclin B2)
- Cenpe (centromere protein E)
- Fbxo5 (F-box protein 5)
- Ndc80 (NDC80 kinetochore complex component)

Identifier: GO:0007056
Parent terms: is a meiotic spindle assembly; part of female meiotic nuclear division
Child terms with annotated genes: spindle assembly involved in female meiosis I (5)
